# signal recognition particle binding

Organism: Pseudomonas aeruginosa PAO1
Source: Gene Ontology annotations
Aspect: molecular function
Evidence codes: IBA biological aspect of ancestor

Binding to a signal recognition particle.

Genes annotated directly (2):
- flhF (flagellar biosynthesis regulator FlhF): enables, IBA
- ftsY (signal recognition particle receptor FtsY): enables, IBA

Identifier: GO:0005047
Parent terms: is a ribonucleoprotein complex binding
